# UGCCCGC

Organism: Gallus gallus
Source: miEAA, miRBase Seed family mature

microRNAs (1):
- gga-miR-12273-5p
